GO term: peptidase activity
Species: Pseudomonas aeruginosa PAO1
Database: Gene Ontology annotations
Description: Catalysis of the hydrolysis of a peptide bond. A peptide bond is a covalent bond formed when the carbon atom from the carboxyl group of one amino acid shares electrons with the nitrogen atom from the amino group of a second amino acid.
Identifier: GO:0008233
Synonyms: hydrolase, acting on peptide bonds; peptide hydrolase activity; protease activity
Parent terms: is a hydrolase activity; is a catalytic activity, acting on a protein
Child terms with annotated genes: endopeptidase activity (55); ATP-dependent peptidase activity (7); cysteine-type peptidase activity (9); serine-type peptidase activity (36); metallopeptidase activity (48); exopeptidase activity (35); omega peptidase activity (2); aspartic-type peptidase activity (4); threonine-type peptidase activity (3)
Aspect: molecular function
Evidence codes: IBA biological aspect of ancestor; IDA direct assay; IEA electronic annotation

Genes annotated directly (8):
- algW (AlgW protein): enables, IDA PMID:19298369
- aprA (alkaline metalloproteinase): enables, IDA PMID:22859302; IEA
- lepB (signal peptidase I): enables, IDA PMID:22730125; IEA
- lon (Lon protease): enables, IBA
- PA1242 (hypothetical protein): enables, IDA PMID:24376018
- PA1303 (signal peptidase): enables, IDA PMID:22730125
- PA1304 (oligopeptidase): enables, IBA; IEA
- PA4576 (ATP-dependent protease): enables, IBA

Genes annotated directly: enables, IEA (20):
- prlC (oligopeptidase A)
- ftsH (cell division protein FtsH)
- mrcB (penicillin-binding protein 1B)
- PA4016 (hypothetical protein)
- PA3695 (hypothetical protein)
- PA1876 (ABC transporter ATP-binding protein/permease)
- PA1762 (hypothetical protein)
- PA4143 (toxin transporter)
- PA2973 (peptidase)
- PA1953 (hypothetical protein)
- PA4171 (protease)
- PA4336 (hypothetical protein)
- PA5080 (prolyl aminopeptidase)
- PA0639 (hypothetical protein)
- pbpG (D-alanyl-D-alanine endopeptidase)
- PA1005 (hypothetical protein)
- pfpI (protease PfpI)
- hslV (ATP-dependent protease peptidase subunit)
- hslU (ATP-dependent protease ATP-binding subunit HslU)
- PA1832 (protease)

Further genes annotated to more specific terms (81):
clpP1, cpg2, dacC, fppA, ftsI, ggt, htpX, lasA, lasB, lexA, lspA, map, mucD, oprD, PA0277, PA0328, PA0361, PA0572, PA0667, PA0732, PA0779, PA1198, PA1199, PA1327, PA1486,
PA1797, PA2102, PA2168, PA2172, PA2189, PA2283, PA2286, PA2393, PA2529, PA2530, PA2748, PA2783, PA2831, PA2854, PA2884, PA2939, PA3047, PA3054, PA3086, PA3247, PA3326, PA3472, PA3535, PA3623, PA3649,
PA3756, PA3787, PA3982, PA4030, PA4048, PA4404, PA4474, PA4498, PA4632, PA4677, PA4924, PA5047, PA5132, PA5133, PA5134, PA5198, PA5363, PA5396, PA5551, pbpA, pbpC, pepA, pepN, pepP, pilD,
pmbA, ponA, pqqF, pqqH, prc, prpL
